# Sirtuins (SIRT)

Organism: Homo sapiens
Source: HGNC gene groups

Sirtuin or Sir2 proteins are a class of proteins that possess either mono-ADP-ribosyltransferase, or deacylase activity, including deacetylase, desuccinylase, demalonylase, demyristoylase and depalmitoylase activity. Sirtuins regulate important biological pathways in bacteria, archaea and eukaryotes. The name Sir2 comes from the yeast gene 'silent mating-type information regulation 2 ', the gene responsible for cellular regulation in yeast. The term sirtuins is derived from the word 'sir-two-ins'. Sirtuins have been implicated in influencing a wide range of cellular processes like aging, transcription, apoptosis, inflammation and stress resistance, as well as energy efficiency and alertness during low-calorie situations. Sirtuins can also control circadian clocks and mitochondrial biogenesis.  Yeast Sir2 and some, but not all, sirtuins are protein deacetylases. Unlike other known protein deacetylases, which simply hydrolyze acetyl - lysine residues, the sirtuin-mediated deacetylation reaction couples lysine deacetylation to NAD hydrolysis. This hydrolysis yields O-acetyl-ADP- ribose, the deacetylated substrate and nicotinamide, itself an inhibitor of sirtuin activity. The dependence of sirtuins on NAD links their enzymatic activity directly to the energy status of the cell via the cellular NAD:NADH ratio, the absolute levels of NAD, NADH or nicotinamide or a combination of these variables. References: PMID:24488813.

Members (7):
- SIRT1 (sirtuin 1)
- SIRT2 (sirtuin 2)
- SIRT3 (sirtuin 3)
- SIRT4 (sirtuin 4)
- SIRT5 (sirtuin 5)
- SIRT6 (sirtuin 6)
- SIRT7 (sirtuin 7)

Identifier: HGNC group 938
Parent terms: subgroup of Histone deacetylase superfamily (HDAC, SIRT)
